# [2Fe-2S] cluster assembly

Organism: Canis lupus familiaris
Source: Gene Ontology annotations
Aspect: biological process
Evidence codes: IBA biological aspect of ancestor; IEA electronic annotation

The incorporation of two iron atoms and two sulfur atoms into an iron-sulfur cluster.

Genes annotated directly (1):
- HSCB (HscB mitochondrial iron-sulfur cluster cochaperone): involved in, IEA; IBA

Genes annotated directly: involved in, IEA (4):
GLRX5, ISCU, LYRM4, NFS1

Identifier: GO:0044571
Synonyms: 2Fe-2S cluster assembly
Parent terms: is a iron-sulfur cluster assembly
